Organism: Mus musculus
Source: MSigDB 2026.2.Mm, GO biological process

Members (39):
- Akap8l (A kinase anchor protein 8-like)
- Ankle2 (ankyrin repeat and LEM domain containing 2)
- Atr (ataxia telangiectasia and Rad3 related)
- Banf1 (BAF nuclear assembly factor 1)
- Brox (BRO1 domain and CAAX motif containing)
- Cdc25a (cell division cycle 25A)
- Cdk1 (cyclin dependent kinase 1)
- Chek1 (checkpoint kinase 1)
- Chmp1a (charged multivesicular body protein 1A)
- Chmp1b (charged multivesicular body protein 1B)
- Chmp2a (charged multivesicular body protein 2A)
- Chmp2b (charged multivesicular body protein 2B)
- Chmp3 (charged multivesicular body protein 3)
- Chmp4b (charged multivesicular body protein 4B)
- Chmp4c (charged multivesicular body protein 4C)
- Chmp5 (charged multivesicular body protein 5)
- Chmp6 (charged multivesicular body protein 6)
- Chmp7 (charged multivesicular body protein 7)
- Dctn1 (dynactin 1)
- Emd (emerin)
- Gper1 (G protein-coupled estrogen receptor 1)
- Lemd2 (LEM domain containing 2)
- Lemd3 (LEM domain containing 3)
- Ndel1 (nudE neurodevelopment protein 1 like 1)
- Nemp1 (nuclear envelope integral membrane protein 1)
- Padi4 (peptidyl arginine deiminase, type IV)
- Pafah1b1 (platelet-activating factor acetylhydrolase, isoform 1b, subunit 1)
- Plk1 (polo like kinase 1)
- Reep3 (receptor accessory protein 3)
- Reep4 (receptor accessory protein 4)
- Spast (spastin)
- Tardbp (TAR DNA binding protein)
- Tmem43 (transmembrane protein 43)
- Tor1a (torsin family 1, member A (torsin A))
- Tor1aip1 (torsin A interacting protein 1)
- Tor1b (torsin family 1, member B)
- Vps4a (vacuolar protein sorting 4A)
- Vps4b (vacuolar protein sorting 4B)
- Wee1 (WEE 1 homolog 1 (S. pombe))

Gene set: GOBP_NUCLEAR_MEMBRANE_ORGANIZATION
nuclear membrane organization
Exact source: GO:0071763
